# Cap

Organism: Caenorhabditis elegans
Source: Alliance of Genome Resources curated wild-type expression

embryonic cell

Genes expressed here (12):
- nhr-2 (Nuclear hormone receptor family member nhr-2): (Nematoda Life Stage, immunohistochemistry) PMID:9133437
- plp-1 (Transcriptional activator plp-1): (Nematoda Life Stage, immunohistochemistry) PMID:19084000
- mrg-1 (Mortality factor related protein 1): (Nematoda Life Stage, immunohistochemistry) PMID:17215300
- scc-1 (Sister chromatid cohesion protein 1): (Nematoda Life Stage, immunohistochemistry) PMID:12808038
- unc-40 (Netrin receptor unc-40): (Nematoda Life Stage, in situ reporter) PMID:8861903
- sdz-33 (F-box associated domain-containing protein sdz-33): (Nematoda Life Stage, in situ reporter) PMID:15581881
- sdz-4 (F-box domain-containing protein): (Nematoda Life Stage, in situ reporter) PMID:15581881
- inx-3 (Innexin-3): (Nematoda Life Stage, immunohistochemistry) PMID:12679112
- sdz-36 (SKN-1 Dependent Zygotic transcript): (Nematoda Life Stage, in situ reporter) PMID:15581881
- pal-1 (Homeobox protein pal-1): (Nematoda Life Stage, immunohistochemistry) PMID:11133155; (Nematoda Life Stage, immunohistochemistry) PMID:8861906
- mes-3 (Polycomb protein mes-3): (Nematoda Life Stage, immunohistochemistry) PMID:11729149
- sun-1 (Sun domain-containing protein 1): (Nematoda Life Stage, immunohistochemistry) PMID:15100407

Identifier: WBbt:0006229
Parent terms: is a embryonic cell
